P-type cadmium transporter activity
Sus scrofa, Gene Ontology annotations

Enables the transfer of a solute or solutes from one side of a membrane to the other according to the reaction: ATP + H2O + Cd2+(in) = ADP + phosphate + Cd2+(out).

Identifier: GO:0008551
Synonyms: cadmium exporting ATPase activity; cadmium-translocating P-type ATPase activity
Parent terms: is a cadmium ion transmembrane transporter activity; is a P-type ion transporter activity; is a ATPase-coupled monoatomic cation transmembrane transporter activity
Aspect: molecular function
Evidence codes: IBA biological aspect of ancestor

Genes annotated directly (1):
- ATP7B (ATPase copper transporting beta): enables, IBA
